Xerospermophilus mohavensis: curated Gene Ontology annotations
Source: UniProt-GOA
Evidence codes: ISS sequence or structural similarity

mitochondrial inner membrane (cellular component, GO:0005743)
- MT-CYB (Cytochrome b): located in, ISS
